Msx1 (msh homeobox 1)
Mus musculus, TFLink, small-scale evidence

Targets (13):
- Srf (serum response factor): inferred by curator [TRRUST]; PMID 29087512, 17030628
- Id1 (inhibitor of DNA binding 1, HLH protein): inferred by curator [TRED]; PMID 17202159
- Myocd (myocardin): inferred by curator [TRRUST]; PMID 29087512, 17030628
- Fgf3 (fibroblast growth factor 3): inferred by curator [TRRUST]; PMID 9753686, 29087512
- Pax3 (paired box 3): inferred by curator [TRRUST]; PMID 10529415, 29087512
- Atoh1 (atonal bHLH transcription factor 1): inferred by curator [TRRUST]; PMID 29087512, 24715462
- Cga (glycoprotein hormones, alpha subunit): inferred by curator [TRED, TRRUST]; PMID 17202159, 18379900, 29087512
- Ets1 (Ets proto-oncogene 1, transcription factor): inferred by curator [TRRUST]; PMID 23284303, 29087512
- Bmp4 (bone morphogenetic protein 4): inferred by curator [TRRUST]; PMID 14654219, 9753686, 29087512, 19251632
- Shh (sonic hedgehog signaling molecule): inferred by curator [TRRUST]; PMID 12455636, 29087512
- Stra8 (stimulated by retinoic acid gene 8): inferred by curator [TRRUST]; PMID 22071108, 29087512
- Tagln (transgelin): inferred by curator [TRRUST]; PMID 29087512, 17030628
- Ptch1 (patched 1): inferred by curator [TRRUST]; PMID 29087512, 10340755
